# DPY19L3

Organism: Homo sapiens
Source: miEAA, NPInter mature

microRNAs (68):
hsa-miR-1265, hsa-miR-1278, hsa-miR-1283, hsa-miR-1324, hsa-miR-135a-5p, hsa-miR-135b-3p, hsa-miR-137-3p, hsa-miR-153-3p, hsa-miR-181b-5p, hsa-miR-181d-5p, hsa-miR-183-3p, hsa-miR-187-3p, hsa-miR-196a-3p, hsa-miR-200c-3p, hsa-miR-205-3p, hsa-miR-27a-3p, hsa-miR-28-3p, hsa-miR-29a-3p, hsa-miR-302c-3p, hsa-miR-30a-3p, hsa-miR-30b-3p, hsa-miR-30c-1-3p, hsa-miR-30d-3p, hsa-miR-30e-3p, hsa-miR-31-3p,
hsa-miR-3143, hsa-miR-3149, hsa-miR-3163, hsa-miR-323a-3p, hsa-miR-338-3p, hsa-miR-340-3p, hsa-miR-34b-3p, hsa-miR-376a-3p, hsa-miR-376a-5p, hsa-miR-376b-3p, hsa-miR-382-3p, hsa-miR-424-3p, hsa-miR-425-3p, hsa-miR-429, hsa-miR-4310, hsa-miR-4311, hsa-miR-4327, hsa-miR-4328, hsa-miR-4458, hsa-miR-4500, hsa-miR-455-3p, hsa-miR-485-3p, hsa-miR-488-3p, hsa-miR-508-3p, hsa-miR-512-3p,
hsa-miR-515-3p, hsa-miR-519a-3p, hsa-miR-519b-3p, hsa-miR-519c-3p, hsa-miR-519e-3p, hsa-miR-520d-3p, hsa-miR-524-3p, hsa-miR-548p, hsa-miR-548u, hsa-miR-561-3p, hsa-miR-581, hsa-miR-606, hsa-miR-629-3p, hsa-miR-643, hsa-miR-656-3p, hsa-miR-668-3p, hsa-miR-93-3p, hsa-miR-944
